Organism: Drosophila melanogaster
Source: FlyBase gene groups

Members (2):
- Tsc1 (Tsc1)
- gig (gigas)

Gene group: Tsc1-tsc2 complex (TSC1-2C)
Identifier: FBgg0000905
